Kinome_520
Homo sapiens, DSigDB

Evidence: kinase inhibitor profiling, Roche panel

Targets (1):
- AURKA (aurora kinase A): Ki 0.630957 nM
